# PD230994

Organism: Homo sapiens
Source: Probes & Drugs

Targets (16):
- ALDH1A1 (aldehyde dehydrogenase 1 family member A1): biochemical pActivity 5.05
- AMPC: biochemical pActivity 4.05
- FFP: biochemical pActivity 4.75
- HPGD (15-hydroxyprostaglandin dehydrogenase): biochemical pActivity 4.85
- HTT (huntingtin): biochemical pActivity 4.5
- IMPA1 (inositol monophosphatase 1): biochemical pActivity 4.55
- KDM4E (lysine demethylase 4E): biochemical pActivity 4.6
- MAPK1 (mitogen-activated protein kinase 1): biochemical pActivity 4.9
- MAPT (microtubule associated protein tau): biochemical pActivity 4.5
- PKM (pyruvate kinase M1/2): biochemical pActivity 4.5
- POLB (DNA polymerase beta): biochemical pActivity 4.65
- RAB9A (RAB9A, member RAS oncogene family): biochemical pActivity 6.3
- RORC (RAR related orphan receptor C): biochemical pActivity 4.45
- SMN1 (survival of motor neuron 1, telomeric): biochemical pActivity 5.9
- TGR: biochemical pActivity 4.9
- TP53 (tumor protein p53): biochemical pActivity 4.7
